cellular response to interleukin-13
Sus scrofa, Gene Ontology annotations

Any process that results in a change in state or activity of a cell (in terms of movement, secretion, enzyme production, gene expression, etc.) as a result of an interleukin-13 stimulus.

Identifier: GO:0035963
Synonyms: cellular response to IL-13
Parent terms: is a response to interleukin-13; is a cellular response to cytokine stimulus
Child terms with annotated genes: interleukin-13-mediated signaling pathway (5)
Aspect: biological process
Evidence codes: IEA electronic annotation; ISS sequence or structural similarity

Genes annotated directly (2):
- SHPK (sedoheptulokinase): involved in, IEA
- ALOX15 (arachidonate 15-lipoxygenase): involved in, IEA; ISS

Further genes annotated to more specific terms (5):
IL13RA2 JAK1 IL4R IL13RA1 IL13
